# MP_ABSENT_ECTOPLACENTAL_CONE

Organism: Mus musculus
Source: MSigDB 2026.2.Mm, Mammalian Phenotype Ontology

missing the thickened trophoblast of the blastocyst in rodents that becomes the fetal portion of the placenta

Members (7):
- Atad3a (ATPase family, AAA domain containing 3A)
- Map2k1 (mitogen-activated protein kinase kinase 1)
- Mapk1 (mitogen-activated protein kinase 1)
- Pou2f1 (POU domain, class 2, transcription factor 1)
- Ppp1r8 (protein phosphatase 1, regulatory subunit 8)
- Sox2 (SRY (sex determining region Y)-box 2)
- Tfap2c (transcription factor AP-2, gamma)

Exact source: MP:0001717
